microRNA set: LINC00273
Species: Homo sapiens
Database: miEAA, NPInter mature

microRNAs (46):
- hsa-miR-10b-3p
- hsa-miR-1298-5p
- hsa-miR-135b-5p
- hsa-miR-149-3p
- hsa-miR-154-3p
- hsa-miR-193b-3p
- hsa-miR-208a-3p
- hsa-miR-214-5p
- hsa-miR-217-5p
- hsa-miR-218-1-3p
- hsa-miR-22-3p
- hsa-miR-25-3p
- hsa-miR-299-3p
- hsa-miR-31-5p
- hsa-miR-320b
- hsa-miR-320c
- hsa-miR-320d
- hsa-miR-326
- hsa-miR-330-3p
- hsa-miR-346
- hsa-miR-34a-3p
- hsa-miR-34c-5p
- hsa-miR-362-5p
- hsa-miR-363-5p
- hsa-miR-3666
- hsa-miR-367-3p
- hsa-miR-371a-3p
- hsa-miR-375-3p
- hsa-miR-382-5p
- hsa-miR-409-5p
- hsa-miR-4429
- hsa-miR-449a
- hsa-miR-449b-3p
- hsa-miR-486-3p
- hsa-miR-488-3p
- hsa-miR-493-5p
- hsa-miR-500b-5p
- hsa-miR-532-3p
- hsa-miR-582-3p
- hsa-miR-615-3p
- hsa-miR-665
- hsa-miR-6835-3p
- hsa-miR-874-3p
- hsa-miR-877-3p
- hsa-miR-92a-1-5p
- hsa-miR-92b-3p
